microRNA set: nucleotidyltransferase activity (GO:0016779)
Species: Homo sapiens
Database: miEAA, GO Annotations indirect mature

microRNAs (192):
hsa-miR-4668-5p, hsa-miR-125b-5p, hsa-miR-320a-3p, hsa-miR-4747-3p, hsa-miR-676-3p, hsa-miR-15a-5p, hsa-miR-944, hsa-miR-6785-5p, hsa-miR-511-3p, hsa-miR-3166, hsa-miR-484, hsa-miR-3679-3p, hsa-miR-4502, hsa-miR-18a-5p, hsa-miR-6077, hsa-miR-574-5p, hsa-miR-365a-3p, hsa-miR-5591-3p, hsa-miR-149-3p, hsa-miR-5196-5p, hsa-miR-6509-5p, hsa-miR-4646-3p, hsa-miR-223-5p, hsa-miR-1237-3p, hsa-miR-6804-5p,
hsa-miR-30b-3p, hsa-miR-6826-3p, hsa-miR-3677-5p, hsa-miR-4646-5p, hsa-miR-1272, hsa-miR-4286, hsa-miR-6867-5p, hsa-miR-4747-5p, hsa-miR-204-3p, hsa-miR-3924, hsa-miR-4455, hsa-let-7a-5p, hsa-miR-3662, hsa-miR-7159-3p, hsa-miR-302c-5p, hsa-miR-6873-5p, hsa-miR-3156-3p, hsa-miR-424-5p, hsa-miR-5193, hsa-miR-326, hsa-miR-466, hsa-miR-6883-5p, hsa-miR-3160-3p, hsa-miR-7161-5p, hsa-miR-4673,
hsa-miR-524-5p, hsa-miR-4728-5p, hsa-miR-1263, hsa-miR-34a-5p, hsa-miR-302d-5p, hsa-miR-3192-5p, hsa-miR-6780a-5p, hsa-miR-9500, hsa-miR-124-3p, hsa-miR-3614-5p, hsa-miR-660-5p, hsa-miR-6734-3p, hsa-miR-558, hsa-miR-6499-3p, hsa-miR-138-2-3p, hsa-miR-6799-5p, hsa-miR-5186, hsa-miR-514a-5p, hsa-miR-567, hsa-miR-4314, hsa-miR-2355-3p, hsa-miR-208b-5p, hsa-miR-4279, hsa-miR-1305, hsa-miR-6086,
hsa-miR-590-3p, hsa-miR-3136-3p, hsa-miR-377-5p, hsa-miR-103a-3p, hsa-miR-105-5p, hsa-miR-218-2-3p, hsa-miR-3127-3p, hsa-miR-660-3p, hsa-miR-7-5p, hsa-miR-501-5p, hsa-miR-633, hsa-miR-5011-5p, hsa-miR-3667-3p, hsa-miR-548ao-3p, hsa-miR-6756-3p, hsa-miR-16-5p, hsa-miR-6769b-3p, hsa-miR-1236-3p, hsa-miR-5092, hsa-miR-7703, hsa-miR-1-3p, hsa-miR-4307, hsa-miR-186-5p, hsa-miR-1277-5p, hsa-miR-150-3p,
hsa-miR-6735-3p, hsa-miR-31-5p, hsa-miR-7111-3p, hsa-miR-129-5p, hsa-miR-3682-3p, hsa-miR-6506-5p, hsa-miR-6516-5p, hsa-miR-4723-3p, hsa-miR-550b-2-5p, hsa-miR-3671, hsa-miR-6868-3p, hsa-miR-1281, hsa-miR-7853-5p, hsa-miR-4643, hsa-miR-30a-5p, hsa-miR-208a-5p, hsa-miR-302b-5p, hsa-miR-8069, hsa-miR-3617-3p, hsa-miR-100-5p, hsa-miR-503-5p, hsa-miR-187-5p, hsa-miR-4524a-5p, hsa-miR-24-3p, hsa-miR-297,
hsa-miR-182-3p, hsa-miR-152-5p, hsa-miR-455-3p, hsa-miR-4645-5p, hsa-miR-4284, hsa-miR-383-3p, hsa-miR-4789-3p, hsa-miR-658, hsa-miR-200a-3p, hsa-miR-425-5p, hsa-miR-3133, hsa-miR-7155-3p, hsa-miR-7106-5p, hsa-miR-877-3p, hsa-miR-6811-3p, hsa-miR-141-3p, hsa-miR-3689b-3p, hsa-miR-3689c, hsa-miR-548u, hsa-miR-497-5p, hsa-miR-615-3p, hsa-let-7b-5p, hsa-miR-7977, hsa-miR-365b-3p, hsa-miR-4433b-5p,
hsa-miR-3183, hsa-miR-607, hsa-miR-6515-3p, hsa-miR-520d-5p, hsa-miR-4524b-5p, hsa-miR-335-3p, hsa-miR-4310, hsa-miR-7851-3p, hsa-miR-4793-3p, hsa-miR-190a-3p, hsa-miR-3667-5p, hsa-miR-153-5p, hsa-miR-6847-5p, hsa-miR-25-5p, hsa-miR-195-5p, hsa-miR-4482-3p, hsa-miR-873-5p, hsa-miR-1273h-5p, hsa-miR-597-3p, hsa-miR-4301, hsa-miR-4735-5p, hsa-miR-619-5p, hsa-miR-5690, hsa-miR-107, hsa-miR-490-3p,
hsa-miR-330-5p, hsa-miR-6779-5p, hsa-miR-4537, hsa-miR-4775, hsa-miR-6838-5p, hsa-miR-1248, hsa-miR-7157-5p, hsa-miR-1250-3p, hsa-miR-4257, hsa-miR-15b-5p, hsa-miR-1224-3p, hsa-miR-218-5p, hsa-miR-4487, hsa-miR-6504-3p, hsa-miR-3689a-3p, hsa-miR-3074-3p, hsa-miR-6743-3p
